regulation of t cell migration
Homo sapiens, Harmonizome dataset GO Biological Process Annotations 2015

Any process that modulates the frequency, rate or extent of T cell migration. (Gene Ontology, GO_2000404)

Link: http://amigo.geneontology.org/amigo/term/GO:2000404
Set type: biological process

Genes (22):
AIF1 TNFRSF14 CCR2 RIPK3 ECM1 XCL1 ADAM10 CXCL10 TNFSF14 PYCARD ADAM17 CXCL13 APOD CXCL12 TMEM102 ADAM8 WNT5A CCL5 CCL21 S100A7 CCL20 FADD
